Organism: Homo sapiens
Source: Harmonizome dataset HMDB Metabolites of Enzymes
Set type: metabolite
Association: protein-metabolite associations by manual literature curation
Measurement: association by literature curation

Genes (34):
- DGAT2 (diacylglycerol O-acyltransferase 2)
- PNPLA3 (patatin like domain 3, 1-acylglycerol-3-phosphate O-acyltransferase)
- CPT2 (carnitine palmitoyltransferase 2)
- DGAT1 (diacylglycerol O-acyltransferase 1)
- MOGAT1 (monoacylglycerol O-acyltransferase 1)
- MGLL (monoglyceride lipase)
- PNLIPRP1 (pancreatic lipase related protein 1)
- CD36 (CD36 molecule (CD36 blood group))
- CETP (cholesteryl ester transfer protein)
- LIPG (lipase G, endothelial type)
- PNLIP (pancreatic lipase)
- PNPLA4 (patatin like domain 4, phospholipase and triacylglycerol lipase)
- SLC27A1 (solute carrier family 27 member 1)
- P4HB (prolyl 4-hydroxylase subunit beta)
- LIPE (lipase E, hormone sensitive type)
- CEL (carboxyl ester lipase)
- MOGAT3 (monoacylglycerol O-acyltransferase 3)
- PNLIPRP2 (pancreatic lipase related protein 2 (gene/pseudogene))
- PLB1 (phospholipase B1)
- MTTP (microsomal triglyceride transfer protein)
- LIPA (lipase A, lysosomal acid type)
- APOB (apolipoprotein B)
- CPT1A (carnitine palmitoyltransferase 1A)
- MOGAT2 (monoacylglycerol O-acyltransferase 2)
- LPL (lipoprotein lipase)
- APOA1 (apolipoprotein A1)
- LIPF (lipase F, gastric type)
- LIPC (lipase C, hepatic type)
- CPT1B (carnitine palmitoyltransferase 1B)
- APOC3 (apolipoprotein C3)
- APOA5 (apolipoprotein A5)
- APOA4 (apolipoprotein A4)
- APOE (apolipoprotein E)
- CES1 (carboxylesterase 1)

Set: TG(20:3(5Z,8Z,11Z)/20:0/20:4(8Z,11Z,14Z,17Z))
Link: http://www.hmdb.ca/metabolites/HMDB50954
